# EPHA1 (EPH receptor A1)

Organism: Homo sapiens
Source: KEA3, PhosphoSitePlus 2021 library
Content: substrates from PhosphoSitePlus

Substrates (1):
GJB1
